Organism: Homo sapiens
Source: Probes & Drugs

Targets (136):
- AURKA (aurora kinase A): biochemical pActivity 5.8; cellular pActivity 6.12
- FLT4 (fms related receptor tyrosine kinase 4): inhibitor, modulator; biochemical pActivity 6.72
- STK32B (serine/threonine kinase 32B): biochemical pActivity 6.57
- CSF1R (colony stimulating factor 1 receptor): inhibitor; biochemical pActivity 8.52; cellular pActivity 7.3; drug target
- MAPK15 (mitogen-activated protein kinase 15): biochemical pActivity 5.55
- CDK8 (cyclin dependent kinase 8): inhibitor; biochemical pActivity 8.16; cellular pActivity 5.59
- HIPK4 (homeodomain interacting protein kinase 4): biochemical pActivity 7.37
- CDK1 (cyclin dependent kinase 1): biochemical pActivity 5.01
- LYN (LYN proto-oncogene, Src family tyrosine kinase): biochemical pActivity 6.6
- CDK13 (cyclin dependent kinase 13): biochemical pActivity 7.42
- CDK9 (cyclin dependent kinase 9): biochemical pActivity 5.52
- MAPK13 (mitogen-activated protein kinase 13): biochemical pActivity 5.6
- MAP3K19 (mitogen-activated protein kinase kinase kinase 19): biochemical pActivity 6.6
- FES (FES proto-oncogene, tyrosine kinase): biochemical pActivity 6.0
- EGFR (epidermal growth factor receptor): biochemical pActivity 5.19
- CSNK1G2 (casein kinase 1 gamma 2): biochemical pActivity 5.4
- MUSK (muscle associated receptor tyrosine kinase): biochemical pActivity 8.0
- CDK11B (cyclin dependent kinase 11B): biochemical pActivity 5.89
- CDK11A (cyclin dependent kinase 11A): biochemical pActivity 5.92
- AURKB (aurora kinase B): biochemical pActivity 6.41
- TNIK (TRAF2 and NCK interacting kinase): biochemical pActivity 5.55
- EPHA2 (EPH receptor A2): biochemical pActivity 5.6
- INSRR (insulin receptor related receptor): biochemical pActivity 5.41
- FLT3 (fms related receptor tyrosine kinase 3): inhibitor; biochemical pActivity 8.8; cellular pActivity 8.05
- TAOK1 (TAO kinase 1): biochemical pActivity 5.9
- SRMS (src-related kinase lacking C-terminal regulatory tyrosine and N-terminal myristylation sites): biochemical pActivity 5.8
- STK32A (serine/threonine kinase 32A): biochemical pActivity 6.19
- LATS2 (large tumor suppressor kinase 2): biochemical pActivity 5.77
- EPHB4 (EPH receptor B4): biochemical pActivity 5.85
- ABL1 (ABL proto-oncogene 1, non-receptor tyrosine kinase): biochemical pActivity 5.56
- MAP3K20 (mitogen-activated protein kinase kinase kinase 20): biochemical pActivity 5.1
- CDC42BPG (CDC42 binding protein kinase gamma): biochemical pActivity 5.08
- NTRK2 (neurotrophic receptor tyrosine kinase 2): biochemical pActivity 5.96
- STK10 (serine/threonine kinase 10): biochemical pActivity 6.34
- PRKACA (protein kinase cAMP-activated catalytic subunit alpha): biochemical pActivity 5.16
- MAPK14 (mitogen-activated protein kinase 14): biochemical pActivity 5.8
- CSNK2A1 (casein kinase 2 alpha 1): biochemical pActivity 5.3
- EPHA5 (EPH receptor A5): biochemical pActivity 5.82
- FGFR2 (fibroblast growth factor receptor 2): biochemical pActivity 4.9
- SMO (smoothened, frizzled class receptor): biochemical pActivity 7.06
- CAMK2D (calcium/calmodulin dependent protein kinase II delta): biochemical pActivity 5.4
- MYO3B (myosin IIIB): biochemical pActivity 5.5
- LTK (leukocyte receptor tyrosine kinase): biochemical pActivity 6.26
- MET (MET proto-oncogene, receptor tyrosine kinase): biochemical pActivity 5.9
- EPHA7 (EPH receptor A7): biochemical pActivity 6.96
- PLK3 (polo like kinase 3): biochemical pActivity 5.07
- MYLK2 (myosin light chain kinase 2): biochemical pActivity 5.55
- EPHA3 (EPH receptor A3): biochemical pActivity 5.46
- MAPK12 (mitogen-activated protein kinase 12): biochemical pActivity 5.7
- IRAK1 (interleukin 1 receptor associated kinase 1): biochemical pActivity 5.5
- SRC (SRC proto-oncogene, non-receptor tyrosine kinase): biochemical pActivity 4.8
- PDGFRB (platelet derived growth factor receptor beta): inhibitor; biochemical pActivity 7.18
- MAPK11 (mitogen-activated protein kinase 11): biochemical pActivity 6.43
- MERTK (MER proto-oncogene, tyrosine kinase): biochemical pActivity 6.06
- CAMK2G (calcium/calmodulin dependent protein kinase II gamma): biochemical pActivity 5.4
- LATS1 (large tumor suppressor kinase 1): biochemical pActivity 5.68
- RPS6KA5 (ribosomal protein S6 kinase A5): biochemical pActivity 5.92
- EPHB2 (EPH receptor B2): biochemical pActivity 5.85
- SLK (STE20 like kinase): biochemical pActivity 6.35
- CSNK1G1 (casein kinase 1 gamma 1): biochemical pActivity 5.3
- CAMK1 (calcium/calmodulin dependent protein kinase I): biochemical pActivity 5.2
- TIE1 (tyrosine kinase with immunoglobulin like and EGF like domains 1): biochemical pActivity 6.96
- CDK19 (cyclin dependent kinase 19): inhibitor; biochemical pActivity 7.92
- ROCK1 (Rho associated coiled-coil containing protein kinase 1): biochemical pActivity 5.6
- FLT1 (fms related receptor tyrosine kinase 1): inhibitor; biochemical pActivity 8.52; cellular pActivity 7.43
- MAP2K2 (mitogen-activated protein kinase kinase 2): biochemical pActivity 5.6
- MKNK1 (MAPK interacting serine/threonine kinase 1): biochemical pActivity 5.31
- CDK16 (cyclin dependent kinase 16): biochemical pActivity 5.55
- BRSK1 (BR serine/threonine kinase 1): biochemical pActivity 5.4
- AURKC (aurora kinase C): biochemical pActivity 7.15
- FRK (fyn related Src family tyrosine kinase): biochemical pActivity 6.4
- TAOK3 (TAO kinase 3): biochemical pActivity 6.58
- STK33 (serine/threonine kinase 33): biochemical pActivity 5.42
- MAP4K5 (mitogen-activated protein kinase kinase kinase kinase 5): biochemical pActivity 6.04
- PRKG1 (protein kinase cGMP-dependent 1): biochemical pActivity 5.8
- DDR1 (discoidin domain receptor tyrosine kinase 1): biochemical pActivity 7.24
- AXL (AXL receptor tyrosine kinase): biochemical pActivity 6.47
- DYRK3 (dual specificity tyrosine phosphorylation regulated kinase 3): biochemical pActivity 5.5
- BMPR2 (bone morphogenetic protein receptor type 2): biochemical pActivity 5.11
- KDR (kinase insert domain receptor): inhibitor; biochemical pActivity 8.4; cellular pActivity 8.23
- MAP4K1 (mitogen-activated protein kinase kinase kinase kinase 1): biochemical pActivity 6.08
- RPS6KA4 (ribosomal protein S6 kinase A4): biochemical pActivity 5.14
- MAPK9 (mitogen-activated protein kinase 9): biochemical pActivity 6.62
- CDK7 (cyclin dependent kinase 7): biochemical pActivity 5.54
- ROCK2 (Rho associated coiled-coil containing protein kinase 2): biochemical pActivity 5.9
- EPHA6 (EPH receptor A6): biochemical pActivity 6.48
- NTRK1 (neurotrophic receptor tyrosine kinase 1): biochemical pActivity 5.51
- MKNK2 (MAPK interacting serine/threonine kinase 2): biochemical pActivity 6.57
- SGK3 (serum/glucocorticoid regulated kinase family member 3): biochemical pActivity 5.72
- CLK1 (CDC like kinase 1): biochemical pActivity 5.05
- AKT1 (AKT serine/threonine kinase 1): biochemical pActivity 4.3
- INSR (insulin receptor): biochemical pActivity 6.1
- PBK (PDZ binding kinase): biochemical pActivity 5.4
- STK26 (serine/threonine kinase 26): biochemical pActivity 5.08
- MINK1 (misshapen like kinase 1): biochemical pActivity 5.4
- STK4 (serine/threonine kinase 4): biochemical pActivity 5.85
- FGFR3 (fibroblast growth factor receptor 3): biochemical pActivity 4.9
- HIPK2 (homeodomain interacting protein kinase 2): biochemical pActivity 5.5
- SRPK1 (SRSF protein kinase 1): biochemical pActivity 5.1
- RIPK1 (receptor interacting serine/threonine kinase 1): biochemical pActivity 5.68
- HDAC6 (histone deacetylase 6): biochemical pActivity 5.92
- CMPK1 (cytidine/uridine monophosphate kinase 1): biochemical pActivity 8.22
- NTRK3 (neurotrophic receptor tyrosine kinase 3): biochemical pActivity 6.68
- EPHB3 (EPH receptor B3): biochemical pActivity 5.85
- PDGFRA (platelet derived growth factor receptor alpha): biochemical pActivity 8.1; cellular pActivity 7.48
- MAP2K5 (mitogen-activated protein kinase kinase 5): biochemical pActivity 5.92
- ALK (ALK receptor tyrosine kinase): biochemical pActivity 5.8
- STK3 (serine/threonine kinase 3): biochemical pActivity 5.82
- MAPK10 (mitogen-activated protein kinase 10): biochemical pActivity 5.37
- IRAK4 (interleukin 1 receptor associated kinase 4): biochemical pActivity 5.6
- CLK4 (CDC like kinase 4): biochemical pActivity 5.8
- KIT (KIT proto-oncogene, receptor tyrosine kinase): inhibitor; biochemical pActivity 7.85; cellular pActivity 7.24
- EPHB1 (EPH receptor B1): biochemical pActivity 6.06
- CSNK1D (casein kinase 1 delta): biochemical pActivity 5.4
- FGFR1 (fibroblast growth factor receptor 1): biochemical pActivity 4.9
- MAP4K2 (mitogen-activated protein kinase kinase kinase kinase 2): biochemical pActivity 5.7
- CAMK2B (calcium/calmodulin dependent protein kinase II beta): biochemical pActivity 5.4
- MST1R (macrophage stimulating 1 receptor): biochemical pActivity 5.36
- DDR2 (discoidin domain receptor tyrosine kinase 2): biochemical pActivity 5.42
- CYP19A1 (cytochrome P450 family 19 subfamily A member 1): biochemical pActivity 8.3
- BMPR1B (bone morphogenetic protein receptor type 1B): biochemical pActivity 6.15
- PLK4 (polo like kinase 4): biochemical pActivity 5.92
- MARK2 (microtubule affinity regulating kinase 2): biochemical pActivity 5.3
- PTK2 (protein tyrosine kinase 2): biochemical pActivity 5.3
- HIPK3 (homeodomain interacting protein kinase 3): biochemical pActivity 5.64
- LIMK2 (LIM domain kinase 2): biochemical pActivity 5.33
- RPS6KB1 (ribosomal protein S6 kinase B1): biochemical pActivity 6.12
- MAP4K3 (mitogen-activated protein kinase kinase kinase kinase 3): biochemical pActivity 5.5
- EPHB6 (EPH receptor B6): biochemical pActivity 7.48
- FER (FER tyrosine kinase): biochemical pActivity 6.3
- GAK (cyclin G associated kinase): biochemical pActivity 5.64
- FGFR4 (fibroblast growth factor receptor 4): biochemical pActivity 4.9
- RET (ret proto-oncogene): inhibitor; biochemical pActivity 5.72
- TEK (TEK receptor tyrosine kinase): inhibitor; biochemical pActivity 6.77
- MELK (maternal embryonic leucine zipper kinase): biochemical pActivity 5.7
- BLK (BLK proto-oncogene, Src family tyrosine kinase): biochemical pActivity 6.5

Compound: LINIFANIB
